amylin receptor complex 3 (GO:0150058)
Mus musculus, miEAA, GO Annotations indirect mature

microRNAs (11):
mmu-miR-1187, mmu-miR-466a-5p, mmu-miR-466b-5p, mmu-miR-466c-5p, mmu-miR-466d-5p, mmu-miR-466e-5p, mmu-miR-466i-5p, mmu-miR-466k, mmu-miR-466l-5p, mmu-miR-466o-5p, mmu-miR-466p-5p
